Gene set: Fetal Development-L1-SLC26A4 PAEP Positive Cells
Species: Homo sapiens
Database: Enrichr library Azimuth 2023
Set type: marker genes of a cell type
Resource: https://azimuth.hubmapconsortium.org/

Genes (9):
- RP11-328J2.1
- MAP3K15 (mitogen-activated protein kinase kinase kinase 15)
- HSD3B2 (hydroxy-delta-5-steroid dehydrogenase, 3 beta- and steroid delta-isomerase 2)
- SMIM10L2A (small integral membrane protein 10 like 2A)
- LL0XNC01-16G2.1
- PAEP (progestagen associated endometrial protein)
- IL1A (interleukin 1 alpha)
- BPIFB1 (BPI fold containing family B member 1)
- ASB4 (ankyrin repeat and SOCS box containing 4)
